TMEM209 (Homo sapiens): relations recorded in curated interaction databases

TMEM209 interacts with APLNR (BioGRID) [PMID 33961781]; APOL2 (IntAct/BioGRID) [PMID 30021884]; AQP3 (BioGRID) [PMID 33961781]; ARF6 (BioGRID) [PMID 34079125]; ATG9A (BioGRID) [PMID 34369648]; ATP2A1 (BioGRID) [PMID 34079125]; B3GAT1 (BioGRID) [PMID 34079125]; BCAP31 (BioGRID) [PMID 34079125]; CANX (IntAct/BioGRID) [PMID 29568061]; CCNF (BioGRID) [PMID 36114006]; CDC42 (BioGRID) [PMID 31871319]; CEP135 (IntAct/BioGRID) [PMID 26638075, 34079125]; CFTR (IntAct) [PMID 36012204]; CKAP4 (BioGRID) [PMID 34079125]; CUL3 (BioGRID) [PMID 35563538]; DERL1 (BioGRID) [PMID 34079125]; DNAJC1 (BioGRID) [PMID 33957083]; DNAJC25 (BioGRID) [PMID 33957083]; DTX2 (BioGRID) [PMID 35198878]; DUOXA2 (BioGRID) [PMID 33961781]; DYNC1I2 (BioGRID) [PMID 28718761]; EGLN3 (BioGRID) [PMID 26972000]; ELAVL1 (BioGRID) [PMID 19322201]; ELOVL5 (BioGRID) [PMID 34079125]; EMD (BioGRID) [PMID 34079125].
TMEM209 interacts with ERGIC1 (BioGRID) [PMID 34079125]; ERGIC2 (BioGRID) [PMID 34079125]; FFAR1 (BioGRID) [PMID 33961781]; FGFR1 (IntAct/BioGRID) [PMID 35384245]; FIS1 (BioGRID) [PMID 32877691]; FLRT1 (BioGRID) [PMID 33961781]; FLT4 (IntAct/BioGRID) [PMID 35384245]; FPR1 (BioGRID) [PMID 33961781]; GFAP (BioGRID) [PMID 34079125]; GJA1 (BioGRID) [PMID 34079125]; GJD3 (BioGRID) [PMID 34079125]; GPR182 (BioGRID) [PMID 33961781]; GPR45 (BioGRID) [PMID 33961781]; GPR55 (BioGRID) [PMID 33961781]; H4C1 (BioGRID) [PMID 30804502]; H4C11 (BioGRID) [PMID 30804502]; H4C12 (BioGRID) [PMID 30804502]; H4C13 (BioGRID) [PMID 30804502]; H4C14 (BioGRID) [PMID 30804502]; H4C15 (BioGRID) [PMID 30804502]; H4C16 (BioGRID) [PMID 30804502]; H4C2 (BioGRID) [PMID 30804502]; H4C3 (BioGRID) [PMID 30804502]; H4C4 (BioGRID) [PMID 30804502]; H4C5 (BioGRID) [PMID 30804502].
TMEM209 interacts with H4C6 (BioGRID) [PMID 30804502]; H4C8 (BioGRID) [PMID 30804502]; H4C9 (BioGRID) [PMID 30804502]; HNF4A (BIND) [PMID 14988562]; HSD17B11 (BioGRID) [PMID 34079125]; HSD3B7 (BioGRID) [PMID 34079125]; HTRA2 (IntAct/BioGRID) [PMID 31617661]; IFI16 (BioGRID) [PMID 25693804]; INSR (IntAct/BioGRID) [PMID 35384245]; KPNB1 (IntAct/BioGRID) [PMID 26496610]; KRAS (IntAct/BioGRID) [PMID 30194290]; LAMP1 (IntAct/BioGRID) [PMID 29568061, 34079125]; LAMP2 (BioGRID) [PMID 34079125]; LGALS9 (BioGRID) [PMID 31995728]; LMAN1 (BioGRID) [PMID 34079125]; LMBR1L (BioGRID) [PMID 31073040]; LMNA (BioGRID) [PMID 32344865, 34079125]; LMNB1 (BioGRID) [PMID 34079125]; LNPK (BioGRID) [PMID 34079125]; LRRC59 (BioGRID) [PMID 34079125]; MARCHF5 (BioGRID) [PMID 32877691]; MARCKS (BioGRID) [PMID 34079125]; MFSD4A (BioGRID) [PMID 33961781]; MGARP (BioGRID) [PMID 33961781]; MUSK (IntAct/BioGRID) [PMID 35384245].
TMEM209 interacts with NAAA (BioGRID) [PMID 33961781]; NAB2 (BioGRID) [PMID 33961781]; NAXD (BioGRID) [PMID 33961781]; NKX2-1 (BioGRID) [PMID 28192407]; NRAS (IntAct/BioGRID) [PMID 30194290]; NUP107 (IntAct/BioGRID) [PMID 26496610]; NUP153 (IntAct/BioGRID) [PMID 26496610]; NUP155 (BioGRID) [PMID 34079125]; NUP35 (BioGRID) [PMID 32344865]; OTULINL (BioGRID) [PMID 31056421]; P2RY6 (IntAct/BioGRID) [PMID 30833792]; PANX1 (BioGRID) [PMID 34079125]; PLGRKT (IntAct) [PMID 29568061]; PSMA5 (BioGRID) [PMID 34831298]; PTPN1 (BioGRID) [PMID 32877691]; PTRH2 (BioGRID) [PMID 29568061]; PXMP2 (BioGRID) [PMID 34079125]; RAB35 (BioGRID) [PMID 34079125]; RAB5A (BioGRID) [PMID 34079125]; RAB5C (BioGRID) [PMID 34079125]; RAB7A (BioGRID) [PMID 34432599]; RAB9A (BioGRID) [PMID 34079125]; RAC1 (BioGRID) [PMID 31871319]; RAC2 (BioGRID) [PMID 31871319]; RAC3 (BioGRID) [PMID 31871319].
TMEM209 interacts with RAMP3 (BioGRID) [PMID 33961781]; RBM47 (BioGRID) [PMID 29395067]; REEP5 (BioGRID) [PMID 34079125]; RHBDD1 (BioGRID) [PMID 31177093]; RHOA (BioGRID) [PMID 31871319]; RHOB (BioGRID) [PMID 31871319]; RHOC (BioGRID) [PMID 31871319]; RHOD (BioGRID) [PMID 31871319]; RHOF (BioGRID) [PMID 31871319]; RHOG (BioGRID) [PMID 31871319]; RHOH (BioGRID) [PMID 31871319]; RHOT2 (BioGRID) [PMID 32877691]; RMDN3 (BioGRID) [PMID 32877691]; RND2 (BioGRID) [PMID 31871319]; RNF4 (BioGRID) [PMID 29180619]; RNF43 (BioGRID) [PMID 34702444]; ROR2 (IntAct/BioGRID) [PMID 35384245]; RPN1 (BioGRID) [PMID 34079125]; RPN2 (BioGRID) [PMID 34079125]; SEC61B (BioGRID) [PMID 32788342, 34079125]; SEC62 (BioGRID) [PMID 34079125]; SEH1L (IntAct/BioGRID) [PMID 26496610]; SIRT6 (BioGRID) [PMID 34244565]; SLC1A1 (BioGRID) [PMID 33961781]; SLC25A46 (BioGRID) [PMID 32877691].
TMEM209 interacts with SLC2A1 (BioGRID) [PMID 33961781]; SNX27 (BioGRID) [PMID 34315543]; SSR1 (BioGRID) [PMID 34079125]; ST7 (BioGRID) [PMID 29395067]; STIM1 (BioGRID) [PMID 34079125]; STX4 (BioGRID) [PMID 34079125]; STX7 (BioGRID) [PMID 34079125]; SYNE3 (BioGRID) [PMID 34079125]; TCTN2 (IntAct/BioGRID) [PMID 26638075]; TCTN3 (IntAct/BioGRID) [PMID 26638075]; TIPARP (BioGRID) [PMID 35439318]; TMEM17 (IntAct/BioGRID) [PMID 26638075]; TMEM184A (BioGRID) [PMID 33961781]; TMEM216 (IntAct/BioGRID) [PMID 26638075]; TMPO (BioGRID) [PMID 34079125]; TMPRSS11B (BioGRID) [PMID 34709727]; TMT1A (BioGRID) [PMID 34079125]; TNFSF14 (BioGRID) [PMID 33961781]; TNIP2 (BioGRID) [PMID 27609421]; TRIM67 (BioGRID) [PMID 36215168]; TUBA1C (IntAct/BioGRID) [PMID 26496610]; UBE2I (IntAct/BioGRID) [PMID 26496610]; UNC93B1 (IntAct/BioGRID) [PMID 30833792]; VIPR1 (BioGRID) [PMID 33961781]; ZRANB1 (BioGRID) [PMID 35944360].